negative regulation of cytokine production
Homo sapiens, miEAA, miRPathDB GO Biological process mature

microRNAs (14):
- hsa-miR-200b-3p
- hsa-miR-200a-3p
- hsa-miR-574-3p
- hsa-miR-586
- hsa-miR-214-3p
- hsa-miR-34a-5p
- hsa-miR-29b-3p
- hsa-miR-140-5p
- hsa-miR-29a-3p
- hsa-miR-130a-3p
- hsa-miR-605-3p
- hsa-miR-148a-3p
- hsa-miR-146a-5p
- hsa-miR-200c-3p
